hereditary spastic paraplegia 82
Saccharomyces cerevisiae S288C, Alliance of Genome Resources disease annotations

A hereditary spastic paraplegia characterized by onset in infancy of global developmental delay, significant motor impairment, and progressive spasticity mainly affecting the lower limbs that has material basis in homozygous or compound heterozygous mutation in the PCYT2 gene on chromosome 17q25.3.

Identifier: DOID:0112343
Synonyms: spastic paraplegia 82 autosomal recessive; SPG82
Parent terms: is a autosomal recessive disease; is a hereditary spastic paraplegia
Evidence codes: IEA electronic annotation

Associated genes (1):
- ECT1 (ethanolamine-phosphate cytidylyltransferase): implicated via orthology, IEA based on PCYT2 (Hsa)
